Gene list: Hyperlipoproteinemia
Species: Homo sapiens
Database: Enrichr library GeDiPNet 2023
Set type: genes associated with a disease
Resource: http://gedipnet.bicnirrh.res.in/

Genes (25):
- LPL (lipoprotein lipase)
- APOA2 (apolipoprotein A2)
- APOB (apolipoprotein B)
- APOE (apolipoprotein E)
- PON2 (paraoxonase 2)
- LDLR (low density lipoprotein receptor)
- ABCA1 (ATP binding cassette subfamily A member 1)
- LIPC (lipase C, hepatic type)
- LIPI (lipase I)
- APOA4 (apolipoprotein A4)
- HMGCR (3-hydroxy-3-methylglutaryl-CoA reductase)
- PPP1R17 (protein phosphatase 1 regulatory subunit 17)
- PPARA (peroxisome proliferator activated receptor alpha)
- CETP (cholesteryl ester transfer protein)
- APOA5 (apolipoprotein A5)
- GHR (growth hormone receptor)
- GPIHBP1 (glycosylphosphatidylinositol anchored high density lipoprotein binding protein 1)
- PON1 (paraoxonase 1)
- APOC2 (apolipoprotein C2)
- ABCG8 (ATP binding cassette subfamily G member 8)
- PCSK9 (proprotein convertase subtilisin/kexin type 9)
- EPHX2 (epoxide hydrolase 2)
- ABCG5 (ATP binding cassette subfamily G member 5)
- APOC3 (apolipoprotein C3)
- MIR6886 (microRNA 6886)
